GO term: establishment of cell polarity
Species: Canis lupus familiaris
Database: Gene Ontology annotations
Description: The specification and formation of anisotropic intracellular organization or cell growth patterns.
Identifier: GO:0030010
Synonyms: cell polarization
Parent terms: is a establishment or maintenance of cell polarity
Child terms with annotated genes: establishment of lymphocyte polarity (4); establishment of cell polarity involved in ameboidal cell migration (3); establishment of neuroblast polarity (2); establishment of spindle orientation (30); establishment of monopolar cell polarity (9); establishment of bipolar cell polarity (1); establishment of epithelial cell polarity (13)
Aspect: biological process
Evidence codes: IBA biological aspect of ancestor; IEA electronic annotation

Genes annotated directly (1):
- STK11 (serine/threonine kinase 11): involved in, IEA; IBA

Genes annotated directly: involved in, IBA; IEA (5):
- BRSK1 (BR serine/threonine kinase 1)
- FAM89B (family with sequence similarity 89 member B)
- PARD3B (par-3 family cell polarity regulator beta)
- PRICKLE1 (prickle planar cell polarity protein 1)
- SDCCAG8 (SHH signaling and ciliogenesis regulator SDCCAG8)

Genes annotated directly: involved in, IBA (10):
LOC119866928, RHOQ, RHOV, A0A8I3P5T9, CDC42, PRKCZ, RHOU, PRKCI, LOC403934, RHOJ

Genes annotated directly: involved in, IEA (11):
ALPK2 PHLDB2 CRB2 EPHB1 MARK2 CLASP2 ARL14 CLASP1 RAB11FIP2 PARD3 ARF6

Further genes annotated to more specific terms (52):
- A0A8I3P4P5
- A0A8I3P647
- AMOT (angiomotin)
- AMOTL1 (angiomotin like 1)
- AMOTL2 (angiomotin like 2)
- ANKFN1 (ankyrin repeat and fibronectin type III domain containing 1)
- ARHGEF2 (Rho/Rac guanine nucleotide exchange factor 2)
- CAMSAP3 (calmodulin regulated spectrin associated protein family member 3)
- CCDC66 (coiled-coil domain containing 66)
- CCL19 (C-C motif chemokine ligand 19)
- CCL21 (C-C motif chemokine ligand 21)
- CDK5RAP2 (CDK5 regulatory subunit associated protein 2)
- CENPA (centromere protein A)
- CRTAM (cytotoxic and regulatory T cell molecule)
- DCTN1 (dynactin subunit 1)
- DOCK7 (dedicator of cytokinesis 7)
- FBF1 (Fas binding factor 1)
- FERMT1 (FERM domain containing kindlin 1)
- FRMD4A (FERM domain containing 4A)
- FRMD4B (FERM domain containing 4B)
- GJA1 (gap junction protein alpha 1)
- GPSM1 (G protein signaling modulator 1)
- GPSM2 (G protein signaling modulator 2)
- HDAC3 (histone deacetylase 3)
- HTT (huntingtin)
- INPPL1 (inositol polyphosphate phosphatase like 1)
- INSC (INSC spindle orientation adaptor protein)
- LLGL1 (LLGL scribble cell polarity complex component 1)
- LLGL2 (LLGL scribble cell polarity complex component 2)
- MISP (mitotic spindle positioning)
- MOS (MOS proto-oncogene, serine/threonine kinase)
- MYO9A (myosin IXA)
- NDC80 (NDC80 kinetochore complex component)
- NDE1 (nudE neurodevelopment protein 1)
- NDEL1 (nudE neurodevelopment protein 1 like 1)
- NHERF1 (NHERF family PDZ scaffold protein 1)
- NSFL1C (NSFL1 cofactor)
- NUMA1 (nuclear mitotic apparatus protein 1)
- OPHN1 (oligophrenin 1)
- PAFAH1B1 (platelet activating factor acetylhydrolase 1b regulatory subunit 1)
- PATJ (PATJ crumbs cell polarity complex component)
- PKHD1 (PKHD1 ciliary IPT domain containing fibrocystin/polyductin)
- RAB10 (RAB10, member RAS oncogene family)
- RHOA (ras homolog family member A)
- SAPCD2 (suppressor APC domain containing 2)
- SH3BP1 (SH3 domain binding protein 1)
- SIPA1L3 (signal induced proliferation associated 1 like 3)
- SPDL1 (spindle apparatus coiled-coil protein 1)
- SYNE4 (spectrin repeat containing nuclear envelope family member 4)
- TRAF3IP2 (TRAF3 interacting protein 2)
- UBXN2B (UBX domain protein 2B)
- ZW10 (zw10 kinetochore protein)
